# mitotic spindle microtubule (GO:1990498)

Organism: Mus musculus
Source: miEAA, GO Annotations indirect mature

microRNAs (36):
mmu-miR-129-1-3p mmu-miR-129-2-3p mmu-miR-136-5p mmu-miR-153-3p mmu-miR-188-3p mmu-miR-1958 mmu-miR-1971 mmu-miR-1981-5p mmu-miR-19b-3p mmu-miR-1b-5p mmu-miR-297a-5p mmu-miR-297b-3p mmu-miR-301b-3p mmu-miR-3057-3p mmu-miR-3064-5p mmu-miR-3085-3p mmu-miR-3110-5p mmu-miR-329-3p mmu-miR-340-5p mmu-miR-362-3p mmu-miR-3963 mmu-miR-466a-3p mmu-miR-466b-3p mmu-miR-466c-3p mmu-miR-466d-3p
mmu-miR-466e-3p mmu-miR-466f-3p mmu-miR-466i-3p mmu-miR-466m-3p mmu-miR-466o-3p mmu-miR-466p-3p mmu-miR-467g mmu-miR-5125 mmu-miR-592-5p mmu-miR-669n mmu-miR-759
